Organism: Mus musculus
Source: MSigDB 2026.2.Mm, Mammalian Phenotype Ontology

Members (63):
- Ace2 (angiotensin converting enzyme 2)
- C3 (complement component 3)
- C4b (complement C4B)
- Ccl3 (C-C motif chemokine ligand 3)
- Ccr1 (C-C motif chemokine receptor 1)
- Cd274 (CD274 antigen)
- Ceacam1 (CEA cell adhesion molecule 1)
- Cfb (complement factor B)
- Cpsf6 (cleavage and polyadenylation specific factor 6)
- Cxcr3 (C-X-C motif chemokine receptor 3)
- Ddx46 (DEAD box helicase 46)
- Dgkz (diacylglycerol kinase zeta)
- Dhx58 (DExH-box helicase 58)
- Dicer1 (dicer 1, ribonuclease type III)
- Dmd (dystrophin, muscular dystrophy)
- Dpp4 (dipeptidylpeptidase 4)
- Fgl2 (fibrinogen-like protein 2)
- Havcr2 (hepatitis A virus cellular receptor 2)
- Ifnar1 (interferon (alpha and beta) receptor 1)
- Igdcc4 (immunoglobulin superfamily, DCC subclass, member 4)
- Il1b (interleukin 1 beta)
- Kctd9 (potassium channel tetramerisation domain containing 9)
- Ldlrad3 (low density lipoprotein receptor class A domain containing 3)
- Lsm3 (LSM3 homolog, U6 small nuclear RNA and mRNA degradation associated)
- Marchf5 (membrane associated ring-CH-type finger 5)
- Mbp (myelin basic protein)
- Mmp9 (matrix metallopeptidase 9)
- Mxra8 (matrix-remodelling associated 8)
- Ncf1 (neutrophil cytosolic factor 1)
- Ncr1 (natural cytotoxicity triggering receptor 1)
- Nfkb1 (nuclear factor of kappa light polypeptide gene enhancer in B cells 1, p105)
- Oasl1 (2'-5' oligoadenylate synthetase-like 1)
- Olah (oleoyl-ACP hydrolase)
- Otud1 (OTU domain containing 1)
- Otud3 (OTU domain containing 3)
- Otud6a (OTU domain containing 6A)
- Padi4 (peptidyl arginine deiminase, type IV)
- Peli3 (pellino 3)
- Pias1 (protein inhibitor of activated STAT 1)
- Pla2g2d (phospholipase A2, group IID)
- Plp1 (proteolipid protein (myelin) 1)
- Rnaseh2a (ribonuclease H2, large subunit)
- Rnf122 (ring finger protein 122)
- Rnf144b (ring finger protein 144B)
- Rnf39 (ring finger protein 39)
- Setd3 (SET domain containing 3)
- Socs1 (suppressor of cytokine signaling 1)
- Ticam1 (TIR domain containing adaptor molecule 1)
- Tlr3 (toll-like receptor 3)
- Tlr4 (toll-like receptor 4)
- Tmem41b (transmembrane protein 41B)
- Tmprss2 (transmembrane protease, serine 2)
- Trafd1 (TRAF type zinc finger domain containing 1)
- Trim13 (tripartite motif-containing 13)
- Trim29 (tripartite motif-containing 29)
- Trim40 (tripartite motif-containing 40)
- Trim55 (tripartite motif-containing 55)
- Ube2s (ubiquitin-conjugating enzyme E2S)
- Uggt1 (UDP-glucose glycoprotein glucosyltransferase 1)
- Usp18 (ubiquitin specific peptidase 18)
- Usp21 (ubiquitin specific peptidase 21)
- Wfdc1 (WAP four-disulfide core domain 1)
- Ythdf3 (YTH N6-methyladenosine RNA binding protein 3)

Gene set: MP_DECREASED_SUSCEPTIBILITY_TO_RIBOVIRIA_INFECTION
decrease in the likelihood that an organism will develop ill effects from infection with an RNA virus or viroid or from components of or toxins produced by a an RNA virus or viroid
Exact source: MP:0020914
